PMC7522761 F5
Homo sapiens, Enrichr library PFOCR Pathways 2023

Study: PMC7522761
Set type: genes read from a pathway figure of a published paper
Resource: https://pfocr.wikipathways.org/

Genes (20):
- CD44 (CD44 molecule (IN blood group))
- CDKN2A (cyclin dependent kinase inhibitor 2A)
- IDO1 (indoleamine 2,3-dioxygenase 1)
- IFNG (interferon gamma)
- IL1B (interleukin 1 beta)
- IRF1 (interferon regulatory factor 1)
- IRF7 (interferon regulatory factor 7)
- IRF8 (interferon regulatory factor 8)
- IRF9 (interferon regulatory factor 9)
- MYC (MYC proto-oncogene, bHLH transcription factor)
- NFKB1 (nuclear factor kappa B subunit 1)
- NFKBIA (NFKB inhibitor alpha)
- NPM1 (nucleophosmin 1)
- POSTN (periostin)
- RELA (RELA proto-oncogene, NF-kB subunit)
- STAT1 (signal transducer and activator of transcription 1)
- STAT2 (signal transducer and activator of transcription 2)
- STAT3 (signal transducer and activator of transcription 3)
- STAT6 (signal transducer and activator of transcription 6)
- TNF (tumor necrosis factor)
